# Histidine catabolism

Organism: Rattus norvegicus
Source: Reactome, Enrichment Map gene sets
Note: members projected from human orthologs

Genes (7):
- Amdhd1 (amidohydrolase domain containing 1)
- Carnmt1 (carnosine N-methyltransferase 1)
- Carns1 (carnosine synthase 1)
- Ftcd (formimidoyltransferase cyclodeaminase)
- Hal (histidine ammonia lyase)
- Hdc (histidine decarboxylase)
- Uroc1 (urocanate hydratase 1)

Identifier: R-RNO-70921.1
